decreased histone H2A phosphorylation during nitrogen starvation
Schizosaccharomyces pombe, PomBase single-locus phenotype annotations

A cellular process phenotype observed in the vegetative growth phase of the life cycle in which histone H2A phosphorylation occurs to a lower extent than normal during a cellular response to nitrogen starvation. All histone H2A phosphorylation may be affected, or phosphorylation of specific sites on histone H2A may be decreased.

Identifier: FYPO:0008379
Parent terms: is a decreased histone H2A phosphorylation during vegetative growth

Genes whose perturbation gives this phenotype (3):
- gad8 (serine/threonine protein kinase (AGC family) Gad8): gad8delta (deletion, Western blot assay) PMID:38971312
- tel1 (ATM checkpoint kinase): tel1delta (deletion, Western blot assay) PMID:38971312
- tor1 (TORC2 serine/threonine protein kinase Tor1): tor1delta (deletion, Western blot assay) PMID:38971312
